GO term: ubiquitin-protein transferase inhibitor activity
Species: Arabidopsis thaliana
Database: Gene Ontology annotations
Description: Binds to and stops, prevents or reduces the activity of a ubiquitin-protein transferase.
Identifier: GO:0055105
Parent terms: is a enzyme inhibitor activity; is a ubiquitin-protein transferase regulator activity
Child terms with annotated genes: ubiquitin ligase inhibitor activity (2)
Aspect: molecular function
Evidence codes: IBA biological aspect of ancestor

Genes annotated directly (1):
- ALF4 (aberrant root formation protein): enables, IBA

Further genes annotated to more specific terms (2):
UVI4-LIKE UVI4
